# protein import into peroxisome matrix, docking

Organism: Caenorhabditis elegans
Source: Gene Ontology annotations
Aspect: biological process
Evidence codes: IBA biological aspect of ancestor; IEA electronic annotation

The process in which a complex formed of a peroxisome targeting sequence (PTS) receptor bound to a PTS-bearing protein docks with translocation machinery in the peroxisomal membrane.

Genes annotated directly (3):
- prx-13 (Peroxisomal membrane protein PEX13): involved in, IEA; IBA
- prx-14 (Peroxisomal membrane protein PEX14): involved in, IEA
- prx-5 (TPR_REGION domain-containing protein): involved in, IBA

Identifier: GO:0016560
Synonyms: peroxisome matrix protein import, docking; protein docking during peroxisome matrix protein import; protein docking during protein import into peroxisome matrix; protein docking during protein transport into peroxisome matrix; protein transport into peroxisome matrix, docking
Parent terms: is a intracellular protein localization; part of protein import into peroxisome matrix
